# DG(18:1n9/0:0/20:5n3)

Organism: Homo sapiens
Source: Harmonizome dataset HMDB Metabolites of Enzymes
Set type: metabolite
Association: protein-metabolite associations by manual literature curation
Measurement: association by literature curation

Genes (108):
SGMS2, UNC13A, UNC13B, SLC27A1, PLCB1, PNLIPRP2, PLPP1, LIPG, MOGAT2, DGKD, PLCD4, PRKCQ, DGKH, ARHGEF2, PCYT1A, PRKCH, DGAT1, MOGAT3, PRKCG, PLCE1, AGK, ROCK1, PLCH2, DGKB, DAGLB,
ARHGAP45, VAV2, GMIP, VAV3, BRAF, DGAT2, AWAT2, CDC42BPA, MOGAT1, PLCB4, PLEKHM1, LPL, DGKA, TRPC7, PITPNM1, CDS2, CDC42BPB, ARAF, DGKE, CDIPT, TNS2, PRKD3, CIT, PRKCI, KSR1,
PLCZ1, PNLIP, STAC3, PRKCA, RASGRP1, ARHGAP29, CDC42BPG, PNLIPRP1, RASSF1, PRKCZ, PLCB2, PRKD2, KSR2, DGKI, DGKG, ROCK2, PLCB3, MYO9B, PLPP3, DGKK, PLCG2, CHPT1, PLCD3, LIPC, PLEKHM3,
LIPE, UNC13C, PRKCB, RAPGEF2, PNPLA2, RASGRP4, ARHGEF28, CEL, PRKCE, RAF1, PLCG1, PLCH1, DGKQ, SGMS1, PNPLA3, PRKD1, PNLIPRP3, TRPC3, AKAP13, LIPF, DGAT2L6, PNPLA4, CDS1, TRPC6, DAGLA,
RASGRP2, PGS1, PRKCD, PLCD1, PLPP2, DEF8, GAL3ST1, AWAT1

Link: http://www.hmdb.ca/metabolites/HMDB56213
